Phenotype: increased cellular N2-acetyl-L-lysine level
Species: Schizosaccharomyces pombe
Database: PomBase single-locus phenotype annotations
Description: A cell phenotype observed in the vegetative growth phase of the life cycle in which the amount of N2-acetyl-L-lysine measured in a cell is higher than normal.
Identifier: FYPO:0006952
Synonyms: increased cellular N2-acetyl-L-lysine level during vegetative growth; increased cellular N2-acetyl-lysine level
Parent terms: is a increased level of substance in cell during vegetative growth

Genes whose perturbation gives this phenotype (1):
- cwh43 (glycosylceramide biosynthesis protein): cwh43-G753R (amino_acid_mutation, Not assayed or wild type, Other) PMID:30072439
